Organism: Homo sapiens
Source: Enrichr library PFOCR Pathways 2023
Set type: genes read from a pathway figure of a published paper
Resource: https://pfocr.wikipathways.org/

Genes (23):
- TGFB2 (transforming growth factor beta 2)
- TGFB1 (transforming growth factor beta 1)
- VCAN (versican)
- SMAD1 (SMAD family member 1)
- COL13A1 (collagen type XIII alpha 1 chain)
- BMP4 (bone morphogenetic protein 4)
- GREM1 (gremlin 1, DAN family BMP antagonist)
- GJA1 (gap junction protein alpha 1)
- SFRP2 (secreted frizzled related protein 2)
- MT1E (metallothionein 1E)
- BMP2 (bone morphogenetic protein 2)
- CAV2 (caveolin 2)
- MT1F (metallothionein 1F)
- MGP (matrix Gla protein)
- ITPR3 (inositol 1,4,5-trisphosphate receptor type 3)
- THBS1 (thrombospondin 1)
- SFRP1 (secreted frizzled related protein 1)
- ACTA2 (actin alpha 2, smooth muscle)
- SMAD5 (SMAD family member 5)
- PPIF (peptidylprolyl isomerase F)
- TGFBI (transforming growth factor beta induced)
- SPOCK1 (SPARC (osteonectin), cwcv and kazal like domains proteoglycan 1)
- CAV1 (caveolin 1)

Set: PMC5464971 F7
Study: PMC5464971
